GO term: endothelial cell-cell adhesion
Species: Mus musculus
Database: Gene Ontology annotations
Description: The attachment of an endothelial cell to another endothelial cell via adhesion molecules.
Identifier: GO:0071603
Parent terms: is a epithelial cell-cell adhesion
Aspect: biological process
Evidence codes: IEA electronic annotation; IMP mutant phenotype; ISO sequence orthology; ISS sequence or structural similarity; NAS non-traceable author statement

Genes annotated directly (6):
- Thbs4 (thrombospondin 4): involved in, IEA; ISO
- Thbs3 (thrombospondin 3): involved in, NAS PMID:15094115
- Thbs1 (thrombospondin 1): involved in, NAS PMID:12952849
- Cyp1b1 (cytochrome P450, family 1, subfamily b, polypeptide 1): acts upstream of or within, IMP PMID:19005183
- Ccn3 (cellular communication network factor 3): involved in, ISS; IEA; ISO
- Thbs2 (thrombospondin 2): involved in, NAS PMID:15094115

Complexes and other annotated entities (3):
- Thrombospondin 1 complex: involved in, NAS PMID:12952849
- Thrombospondin 2 complex: involved in, NAS PMID:15094115
- Thrombospondin 3 complex: involved in, NAS PMID:15094115
